Organism: Homo sapiens
Source: Enrichr library Jensen COMPARTMENTS
Set type: proteins located in a subcellular compartment
Resource: http://compartments.jensenlab.org/

Genes (17):
TACR3, KCND2, KCNC1, UNC5A, ATP2B1, FLRT1, KCNE3, AMIGO1, KCNC2, GABRA5, KCNA2, KCNB1, KCNB2, HPCA, CX3CR1, DAB2IP, RGS8

Set: Cell body membrane
